# WT1 (WT1 transcription factor)

Organism: Homo sapiens
Source: DoRothEA
Confidence scale: A (highest, curated) to E (lowest, predicted from motifs or co-expression)

Confidence A, negative mode of regulation (15):
- AR (androgen receptor)
- MYC (MYC proto-oncogene, bHLH transcription factor)
- TBXA2R (thromboxane A2 receptor)
- CIAO1 (cytosolic iron-sulfur assembly component 1)
- PDGFA (platelet derived growth factor subunit A)
- IGF1R (insulin like growth factor 1 receptor)
- CDH1 (cadherin 1)
- MYB (MYB proto-oncogene, transcription factor)
- EGFR (epidermal growth factor receptor)
- PAX2 (paired box 2)
- TERT (telomerase reverse transcriptase)
- UBE2I (ubiquitin conjugating enzyme E2 I)
- IGF2 (insulin like growth factor 2)
- MYCN (MYCN proto-oncogene, bHLH transcription factor)
- IGF1 (insulin like growth factor 1)

Confidence A, positive mode of regulation (16):
THBS1 SMAD3 VDR ABCB1 CCN2 IL2RB NPHS1 CCN3 PODXL WTAP ETS1 BCL2 ODC1 AMH NR5A1 CDKN1A
